VPREB3 (Homo sapiens): relations recorded in curated interaction databases

VPREB3 interacts with IGHM (HPRD) [PMID 7961773]; VPREB1 (HPRD) [PMID 7961773].